# PUQUITINIB MESYLATE DIHYDRATE

Organism: Homo sapiens
Source: Harmonizome dataset DGIdb Drug Targets 2026
Set type: drug
Association: protein-drug associations by data aggregation and curation
Measurement: association by data aggregation

Genes (11):
- PIK3R5 (phosphoinositide-3-kinase regulatory subunit 5)
- PIK3R3 (phosphoinositide-3-kinase regulatory subunit 3)
- PIK3R2 (phosphoinositide-3-kinase regulatory subunit 2)
- PIK3R1 (phosphoinositide-3-kinase regulatory subunit 1)
- PDGFRB (platelet derived growth factor receptor beta)
- PIK3CB (phosphatidylinositol-4,5-bisphosphate 3-kinase catalytic subunit beta)
- PIK3CD (phosphatidylinositol-4,5-bisphosphate 3-kinase catalytic subunit delta)
- PIK3CG (phosphatidylinositol-4,5-bisphosphate 3-kinase catalytic subunit gamma)
- KDR (kinase insert domain receptor)
- PIK3CA (phosphatidylinositol-4,5-bisphosphate 3-kinase catalytic subunit alpha)
- EGFR (epidermal growth factor receptor)

Link: https://dgidb.org/results?searchType=drug&searchTerms=PUQUITINIB MESYLATE DIHYDRATE
